Organism: Mus musculus
Source: Alliance of Genome Resources disease annotations
Evidence codes: IEA electronic annotation

Associated genes (2):
- Hint1 (histidine triad nucleotide binding protein 1): implicated via orthology, IEA based on HINT1 (Hsa), HNT1 (Sce)
- Hint2 (histidine triad nucleotide binding protein 2): implicated via orthology, IEA based on HNT1 (Sce)

Disease: Gamstorp-Wohlfart syndrome
A syndrome characterized by progressive weakness and atrophy of muscles in feet, legs and hands. In some patients the syndrome also causes decreased sensitivity to touch, heat or cold, particularly in the lower arms or legs.
Identifier: DOID:0050526
Synonyms: acquired neuromyotonia; AUTOSOMAL RECESSIVE AXONAL NEUROPATHY WITH NEUROMYOTONIA; autosomal recessive neuromyotonia and axonal neuropathy; continuous muscle activity syndrome; Continuous Myokymia; continuous myokymias
Parent terms: is a muscular disease; is a syndrome
